Organism: Homo sapiens
Source: Enrichr library Rummagene transcription factors
Set type: gene sets mined from supplementary tables of open-access papers
Resource: https://rummagene.com/

Genes (1356):
AAR2, AARS1, ABCB6, ABCD1, ABCE1, ABHD17A, ABHD2, ABHD6, ACADVL, ACBD6, ACLY, ACOT13, ACOT7, ACSL1, ACTG1, ACTL6A, ACTR10, ACTR2, ACTR3, ACTR6, ACTR8, ADAM10, ADAM17, ADAM9, ADAR,
ADD1, ADGRG1, ADH5, ADK, ADNP, ADRM1, AFAP1, AFF3, AFG3L2, AGFG1, AGPAT5, AGTPBP1, AHCY, AK1, AKR1A1, AKR7A2, AKR7A3, AKR7L, AKT3, ALDH7A1, ALG10, ALG10B, ALG2, AMD1, ANKFY1,
ANKLE2, ANKRD13A, ANP32B, ANP32E, ANXA5, ANXA6, AP1AR, AP1B1, AP1G1, AP1M1, AP2A1, AP2M1, APEX1, API5, APMAP, APP, ARCN1, ARF6, ARFIP1, ARHGAP23, ARHGDIA, ARID1A, ARIH1, ARL3, ARL6IP5,
ARL6IP6, ARL8B, ARMC1, ARMCX1, ARMCX3, ARPC1A, ARPC2, ARPC5, ARPP19, ASAH1, ASCC3, ASIC1, ASNS, ATAD1, ATAT1, ATF7IP, ATIC, ATOX1, ATP1A3, ATP1B1, ATP2A2, ATP2B1, ATP5F1A, ATP5F1B, ATP5MG,
ATP5MGL, ATP5PD, ATP5PO, ATP6V0A1, ATP8A1, ATP9A, ATXN10, ATXN2L, ATXN3, ATXN7L3B, AUP1, AZIN1, BAG1, BAG2, BAG6, BASP1, BAX, BAZ1B, BCAP31, BCAT1, BCOR, BCR, BDH2, BDKRB2, BEX4,
BIRC6, BIRC8, BMERB1, BMPR1A, BRAF, BRAT1, BRCC3, BRD4, BRSK1, BTBD1, BTF3, BTN2A1, BTN2A2, BTN2A3P, BUB3, BUD23, BZW2, CACNG4, CADPS, CALM3, CALR, CAND1, CANX, CAP1, CAPZA2,
CAPZB, CARHSP1, CASC3, CASP3, CBFB, CBX1, CBX2, CBX3, CBX5, CCDC50, CCDC6, CCL5, CCP110, CCT2, CCT3, CCT4, CCT6A, CCT7, CCT8, CD46, CD47, CDC123, CDC16, CDC34, CDC37,
CDC42, CDC50A, CDK5RAP3, CDS1, CELF2, CELF3, CEND1, CEP170, CETN2, CFAP20, CFDP1, CFL1, CHAMP1, CHD4, CHD7, CHIC2, CHMP1A, CHMP1B, CHMP4B, CHMP4BP1, CHMP5, CHRNA3, CHTOP, CISD2, CKB,
CLASP2, CLIC1, CLIC4, CLIP3, CLN3, CLPTM1, CLTA, CLTC, CMAS, CMBL, CMIP, CMPK1, CMSS1, CMTR2, CNN3, CNP, CNR1, COPA, COPB1, COPE, COPG1, COPG2, COPS3, COPS5, COPS7B,
CORO1C, COTL1, COX4I1, COX5B, COX7B, CPE, CPLX2, CPNE3, CPSF3, CPSF6, CRABP2, CRIPT, CRMP1, CSDE1, CSNK1A1, CTBP1, CTNNA1, CTNND1, CTNND2, CTPS1, CTSB, CTTN, CUEDC1, CUEDC2, CUL1,
CUL5, CXCR4, CYB5R1, CYB5R3, DACH1, DAG1, DAPK1, DAZAP1, DBI, DBN1, DBNL, DCAF6, DCAKD, DCHS1, DCTN3, DCUN1D1, DCX, DDAH2, DDB1, DDI2, DDT, DDTL, DDX1, DDX17, DDX19B,
DDX39B, DDX3X, DDX5, DHCR7, DHPS, DHX15, DHX29, DHX32, DHX9, DIP2B, DNAJA1, DNAJA2, DNAJB12, DNAJB6, DNAJC6, DNAJC7, DOCK7, DPY30, DPYSL2, DPYSL4, DPYSL5, DUSP14, DYNC1H1, DYNC1LI1, DYNC1LI2,
DZIP3, EBF4, ECD, ECHS1, ECPAS, EDF1, EEF1A1, EEF1A1P5, EEF1G, EEF2, EEF2K, EIF1B, EIF2B1, EIF2B3, EIF2B4, EIF2S2, EIF3E, EIF3H, EIF3I, EIF3J, EIF3K, EIF3M, EIF4A1, EIF4A2, EIF4A3,
EIF4EBP1, EIF4G1, EIF4G2, EIF5A, EIF5AL1, ELAVL2, ELAVL3, ELFN1, ELP3, EMC10, EMG1, ENC1, ENO1, ENSA, EPB41, EPB41L3, EPB41L5, EPHX1, EPM2AIP1, EPN2, EPRS1, EPS15, EPS15L1, ERH, ESD,
EWSR1, EXOSC5, EZR, FABP5, FABP5P3, FADS2, FAF1, FAF2, FAIM2, FAM171A1, FAM174B, FANCD2, FARSA, FARSB, FASN, FAU, FBL, FDPS, FIS1, FKBP1A, FKBP1C, FKBP3, FKBP4, FKBP8, FLNC,
FN3KRP, FNBP1L, FRMD4A, FSCN1, FSD1, FUBP1, FURIN, FUS, FXYD7, FYN, FZD1, G2E3, GABARAPL2, GANAB, GAP43, GAPDH, GCFC2, GDAP1, GDI1, GDI2, GGA1, GGA3, GIGYF2, GIPC1, GLG1,
GLYR1, GMPS, GNA11, GNAI1, GNAI3, GNAO1, GNAQ, GNAS, GNE, GNG5, GNG5B, GOLGA7, GOLT1B, GORASP2, GOSR2, GPM6B, GPN1, GPRIN3, GPS1, GRB2, GREB1L, GRIA3, GRM4, GRSF1, GSPT1,
GSR, GSTP1, GTF2E1, GTF2I, GTF2IRD2, GTF2IRD2B, H1-10, H1-3, H2AC18, H2AC19, H2AX, H2AZ1, H2BC11, H2BC5, HAPSTR1, HARS1, HAT1, HCFC1, HDAC2, HDGF, HDGFL2, HDGFL3, HERC1, HGS, HIKESHI,
HIP1, HK1, HMGA1, HMGB1, HMGB2, HMGB3, HMGCS1, HMGN2, HNRNPA0, HNRNPA1, HNRNPA1L2, HNRNPA1L3, HNRNPA3, HNRNPAB, HNRNPC, HNRNPCL1, HNRNPCL2, HNRNPCL4, HNRNPD, HNRNPDL, HNRNPF, HNRNPH1, HNRNPH2, HNRNPK, HNRNPL,
HNRNPM, HNRNPR, HNRNPU, HNRNPUL1, HNRNPUL2, HOMER3, HP1BP3, HPCA, HSD17B7, HSDL1, HSP90AA1, HSP90AA4P, HSP90AB1, HSP90AB3P, HSP90B1, HSP90B2P, HSPA1A, HSPA4, HSPA8, HSPD1, HTATIP2, HTATSF1, HUWE1, HYPK, IARS1,
IDE, IDH2, IFNGR1, IFT172, IGF2BP1, IGF2BP2, IGF2BP3, IGF2R, IGSF3, ILF2, ILF3, ILKAP, IMMT, IMPDH2, INA, INSR, INTS14, INTS8, IPO9, IRF2BP2, ITGA11, ITGA7, ITGB1, ITM2A, ITM2B,
ITM2C, ITPA, JAK1, JAKMIP2, JAM2, JAM3, JPH4, KARS1, KCTD10, KCTD7, KDM3A, KDM5B, KHDRBS1, KHSRP, KIDINS220, KIF1B, KIF21A, KIF5B, KIF5C, KIRREL2, KIRREL3, KLC1, KNTC1, KPNA2, KPNA6,
KPNB1, KRAS, KRR1, LAMB1, LAMTOR1, LARP1, LARP4, LASP1, LBR, LDB3, LDHA, LDHB, LEO1, LGALS8, LINGO1, LMBRD1, LMNB1, LMNB2, LRCH4, LRRC40, LRRC41, LRRC59, LRRN1, LSM6, LSM7,
LSS, LTA4H, MAB21L2, MACO1, MACROD1, MACROH2A1, MACROH2A2, MAGED1, MAGED2, MAP1A, MAP1B, MAP1LC3B, MAP1LC3B2, MAP1S, MAP2, MAP2K6, MAP3K7, MAP4, MAP6, MAPK6, MAPK7, MAPK8IP1, MAPRE1, MAPRE3, MARCKS,
MARCKSL1, MAT2A, MAT2B, MATR3, MBD3, MBOAT7, MCL1, MDH1, MDH2, MED18, MED20, MEX3C, MFAP3L, MFN1, MFN2, MGRN1, MIB1, MICAL1, MIOS, MLLT11, MLX, MOAP1, MORF4L1, MPRIP, MRE11,
MRPL20, MSANTD3-TMEFF1, MSN, MTA1, MTA2, MTCL2, MTCL3, MTPN, MTX1, MXRA7, MYCBP2, MYH10, MYL12A, MYL12B, MYL6B, MYO5A, MYO6, MYSM1, NAA15, NACA, NAE1, NAP1L1, NAP1L4, NAP1L5, NAPB,
NASP, NAV1, NBEA, NCALD, NCAM1, NCAPG, NCAPH, NCDN, NCKAP1, NDFIP1, NDFIP2, NDN, NDUFA8, NDUFS2, NEDD4L, NEDD8, NEFL, NEFM, NEUROD2, NEUROG2, NFYB, NGLY1, NISCH, NKIRAS1, NKIRAS2,
NMD3, NME1-NME2, NME2, NME2P1, NOLC1, NOMO1, NOMO2, NOMO3, NONO, NOSIP, NOVA1, NOVA2, NPDC1, NPEPPS, NPLOC4, NPM1, NPR2, NR2F1, NSA2, NSF, NSFL1C, NSG1, NSMCE3, NTPCR, NUCKS1,
NUCLEOLIN, NUDC, NUDT10, NUDT11, NUDT16L1, NUDT21, NUMA1, NUP107, OARD1, OBI1, OCRL, OLA1, OPTN, OR4B1, ORMDL2, OSBPL9, OSGEP, OTUB1, OTUD7A, OTUD7B, P2RX3, P4HB, PA2G4, PABPC1, PABPC3,
PABPC4, PABPN1, PAFAH1B1, PAFAH1B2, PAICS, PANX1, PAPSS1, PARK7, PARP1, PCBP1, PCBP2, PCLAF, PCM1, PCNA, PCNP, PCNX3, PCTP, PDCD5, PDCD6IP, PDCL, PDCL3, PDE4DIP, PDIA3, PDIA4, PDIA6,
PDLIM3, PEBP1, PEG10, PELP1, PEX19, PFDN1, PFDN2, PFDN5, PFKM, PFN1, PFN2, PGAM1, PGAM4, PGAM5, PGAP1, PGD, PGK1, PGRMC1, PHB2, PHC2, PHF5A, PHGDH, PHIP, PI4K2A, PIK3C2B,
PIMREG, PIP5K1A, PITHD1, PITPNB, PKM, PLAA, PLCB4, PLCG1, PLCXD1, PLCXD2, PLD3, PLEKHA6, PLEKHM3, PLPP3, PLPPR3, PMS2, PNMA1, PNMA2, PNN, POLA2, POLI, POLR1A, POLR1B, POLR2B, POLR2F,
POLR2G, POLR2J, POLR2J2, POLR2J3, POU3F3, PPDPF, PPIA, PPIL4, PPM1G, PPP1CA, PPP1CB, PPP1R12A, PPP1R14A, PPP1R17, PPP2CB, PPP2R1A, PPP2R5D, PPP4C, PRAF2, PRDX1, PRDX2, PRDX5, PRDX6, PREPL, PRKCI,
PRKD1, PRKDC, PRMT5, PRPF19, PRPF31, PRXL2A, PSAP, PSIP1, PSMA1, PSMA2, PSMA3, PSMA4, PSMA6, PSMB5, PSMC1, PSMC2, PSMC3, PSMC6, PSMD1, PSMD10, PSMD11, PSMD12, PSMD13, PSMD14, PSMD2,
PSMD3, PSMD4, PSMD7, PSMD8, PSMD9, PSME3, PSMG1, PSPC1, PTBP1, PTBP2, PTGES3, PTK7, PTMS, PTPN23, PTPRF, PTPRO, PTTG1IP, PUF60, PUM1, PWP1, PYGL, QRICH1, RAB11B, RAB1A, RAB6B,
RAB8B, RABGAP1, RABGEF1, RAC1, RAD1, RAD18, RAD23A, RAD23B, RAD51, RALY, RAN, RANBP2, RAP1B, RAP1BL, RAP1GDS1, RASD1, RBBP4, RBBP6, RBFOX2, RBM10, RBM12, RBM17, RBM25, RBM26, RBMX,
RBP1, RBX1, RCBTB1, RCC2, RCCD1, RDH11, RDX, REEP2, REEP5, RFTN1, RHBDL3, RHOT1, RIMOC1, RIOK3, RNF10, RNF114, RNF146, RNF185, RNF220, RNF24, RNF5, RNMT, RO60, RPA1, RPL10A,
RPL11, RPL12, RPL13, RPL13A, RPL14, RPL15, RPL17, RPL18, RPL18A, RPL19, RPL21, RPL22, RPL23A, RPL24, RPL27, RPL29, RPL3, RPL30, RPL4, RPL6, RPL7, RPL7A, RPL8, RPL9, RPLP0,
RPLP0P6, RPLP2, RPS10, RPS11, RPS12, RPS13, RPS14, RPS15A, RPS17, RPS19, RPS2, RPS20, RPS21, RPS25, RPS27A, RPS28, RPS3, RPS3A, RPS4X, RPS5, RPS6, RPS7, RPSA, RPSA2, RRM1,
RRP15, RSF1, RTCA, RTL8A, RTL8B, RTL8C, RTN1, RTN3, RTN4, RTRAF, RUFY3, RUSF1, S100A10, S100A11, S100A13, SAE1, SAFB2, SAP18, SAR1A, SARAF, SARNP, SBDS, SC5D, SCAF11, SCAF4,
SCAMP3, SCCPDH, SCD, SCG3, SCP2, SDC2, SDCBP, SEC11A, SEC31A, SEC62, SELENOH, SEMA5B, SEPTIN11, SEPTIN6, SEPTIN9, SERPINH1, SET, SETSIP, SF3A1, SF3A3, SF3B3, SFPQ, SFT2D3, SGTA, SGTB,
SH3BGRL3, SH3GL1, SH3RF1, SHISA6, SHMT2, SIAH2, SIDT2, SIN3A, SKIC8, SKP1, SLC12A7, SLC16A1, SLC17A7, SLC18B1, SLC1A5, SLC25A12, SLC25A3, SLC35G2, SLC3A2, SLC43A3, SLC44A2, SLC6A8, SLC7A1, SLC7A5, SLC9A9,
SLK, SMARCA4, SMARCAD1, SMARCC1, SMC1A, SMC3, SMC4, SMG9, SMN1, SMN2, SMU1, SNAPIN, SNCG, SND1, SNN, SNRPA, SNRPA1, SNRPB2, SNRPD1, SNRPG, SNRPGP15, SNU13, SNX2, SNX3, SNX30,
SOX11, SPAG7, SPART, SPECC1L, SPIN1, SPOP, SPRTN, SPSB4, SPTAN1, SPTBN1, SQLE, SREBF2, SRGAP3, SRP14, SRP54, SRP72, SRP9, SRPK1, SRPK2, SRPRB, SRSF1, SRSF5, SRSF6, SRSF7, SRSF8,
SRSF9, SS18, SSB, SSRP1, ST13, ST13P4, ST13P5, ST7, ST7L, STAM, STAM2, STIP1, STMN1, STOM, STRN3, STX7, STXBP1, SUGP2, SUMO1, SUMO2, SUPT16H, SYNCRIP, SYNE2, SYT1, TADA3,
TAF6L, TAGLN2, TALDO1, TARDBP, TARS1, TASOR, TAX1BP1, TBC1D15, TBC1D17, TBC1D4, TBC1D5, TBCA, TBCB, TBP, TCAF1, TCEA1, TCEA2, TCEAL9, TCF12, TCF25, TCP1, TDP2, TDRKH, TEAD2, TECR,
TERF1, TERF2IP, TFG, TGFBR1, THOC3, THOC6, THYN1, TIA1, TIMM50, TKT, TLE1, TLE3, TMA7, TMA7B, TMBIM6, TMEFF1, TMEM200A, TMEM214, TMEM41B, TMEM59, TMEM9B, TMPO, TMSB10, TMSB4X, TMUB1,
TNFAIP1, TNPO1, TOLLIP, TOM1L2, TOMM20, TOMM40, TOMM7, TOMM70, TOP2B, TP53BP2, TP53I11, TP53INP2, TPI1, TPM4, TPR, TPT1, TPT1P8, TRABD, TRAPPC13, TRAPPC3, TRAPPC5, TRIM28, TRIM32, TRIM33, TRIM71,
TRIP12, TRIP4, TRIR, TRO, TRRAP, TSC2, TSC22D3, TSGA10, TSLIG3A, TSN, TSNAX, TTLL12, TTYH3, TUBA1A, TUBA4A, TUBB, TUBB3, TXN, TXNDC17, TXNIP, TXNL1, TYRO3, U2AF2, UBA1, UBA2,
UBA3, UBA6, UBAC1, UBE2C, UBE2E1, UBE2E3, UBE2F, UBE2G1, UBE2G2, UBE2H, UBE2I, UBE2J1, UBE2K, UBE2L3, UBE2L5, UBE2L6, UBE2M, UBE2N, UBE2NL, UBE2O, UBE2R2, UBE2S, UBE2T, UBE2V2, UBE2Z,
UBE3A, UBE4B, UBFD1, UBL5, UBQLN2, UBR2, UBR3, UBR5, UBTD2, UBTF, UBXN1, UBXN4, UBXN7, UCHL1, UCHL5, UIMC1, UQCRC2, USP1, USP10, USP11, USP12, USP13, USP14, USP16, USP19,
USP22, USP24, USP34, USP47, USP48, USP5, USP7, USP9X, UTP15, VAMP2, VANGL2, VAPB, VARS1, VAT1, VCP, VCPIP1, VDAC1, VDAC2, VDAC3, VIM, VPS25, VPS26A, VPS26B, VPS45, VPS4B,
VTI1B, WAC, WASHC4, WBP11, WBP2, WDFY3, WDR47, WDR6, WDR82, WRNIP1, WSB1, WWP1, XIAP, XKR7, XPC, XPNPEP1, XPO1, XPO7, XPOT, XRCC5, XRCC6, YARS1, YBX1, YEATS4, YIF1A,
YIF1B, YIPF3, YKT6, YOD1, YWHAB, YWHAE, YWHAG, YWHAH, YWHAQ, YWHAZ, YY1, ZC3H11A, ZC3H11B, ZC3H14, ZC3H15, ZCCHC3, ZEB1, ZEB2, ZFAND6, ZFYVE16, ZFYVE28, ZMAT2, ZMYM2, ZMYM3, ZMYM4,
ZNF146, ZNF451, ZNF629, ZPR1, ZRANB2, ZUP1

Set: PMC7098486-mmc2.xlsx-Kgg Quant NGN2 AAVS - WCL-Unnamed 2 NEUROG2
Study: PMC7098486
